Organism: Homo sapiens
Source: Harmonizome dataset GO Molecular Function Annotations 2025
Set type: molecular function
Association: gene-molecular function associations from curated gene annotations
Measurement: association by literature curation

Genes (9):
- NAA20 (N-alpha-acetyltransferase 20, NatB catalytic subunit)
- NAA80 (N-alpha-acetyltransferase 80, NatH catalytic subunit)
- NAA10 (N-alpha-acetyltransferase 10, NatA catalytic subunit)
- NAA60 (N-alpha-acetyltransferase 60, NatF catalytic subunit)
- EP300 (EP300 lysine acetyltransferase)
- CREBBP (CREB binding lysine acetyltransferase)
- NAA30 (N-alpha-acetyltransferase 30, NatC catalytic subunit)
- NAA50 (N-alpha-acetyltransferase 50, NatE catalytic subunit)
- NAA11 (N-alpha-acetyltransferase 11, NatA catalytic subunit)

Set: protein N-acetyltransferase activity
Link: http://amigo.geneontology.org/amigo/term/GO:0034212
